Organism: Bos taurus
Source: Gene Ontology annotations
Aspect: biological process
Evidence codes: IEA electronic annotation; ISS sequence or structural similarity

Genes annotated directly (1):
- FUT1 (fucosyltransferase 1): involved in, ISS

Genes annotated directly: involved in, IEA (7):
SALL3, KIF14, SLIT2, LRRK2, SALL1, GSX2, CSF1R

Further genes annotated to more specific terms (2):
ROBO2, WNT5A

GO term: olfactory bulb development
The progression of the olfactory bulb over time from its initial formation until its mature state. The olfactory bulb coordinates neuronal signaling involved in the perception of smell. It receives input from the sensory neurons and outputs to the olfactory cortex.
Identifier: GO:0021772
Parent terms: is a animal gross anatomical part developmental process; part of olfactory lobe development
Child terms with annotated genes: olfactory bulb interneuron differentiation (2); tangential migration from the subventricular zone to the olfactory bulb (1); olfactory bulb mitral cell layer development (1)
